Organism: Homo sapiens
Source: miEAA, miRTarBase mature

microRNAs (2):
hsa-miR-335-5p, hsa-miR-93-3p

microRNA set: GPR162
